t-circle formation
Arabidopsis thaliana, Gene Ontology annotations

A telomere maintenance process that results in the formation of a telomeric circle, or t-circle. A t-circle is an extrachromosomal duplex or single-stranded circular DNA molecule composed of t-arrays. T-circles are involved in the control of telomere length via alternative-lengthening of telomeres (ALT) pathway and telomere rapid deletion (TRD).

Identifier: GO:0090656
Synonyms: telomeric circle formation
Parent terms: is a formation of extrachromosomal circular DNA; part of telomere maintenance via telomere trimming
Aspect: biological process
Evidence codes: IBA biological aspect of ancestor

Genes annotated directly (1):
- XRCC3 (homolog of X-ray repair cross complementing 3 (XRCC3)): involved in, IBA
